Gene list: AXL Receptor Tyrosine Kinase Signaling
Species: Homo sapiens
Database: Enrichr library Elsevier Pathway Collection
Set type: genes taking part in a curated pathway
Resource: http://www.transgene.ru/disease-pathways/

Genes (47):
AKT1 AXL BAD BCL2 BCL2L1 CASP3 CBL FLT3 FOS GAS6 GRB2 HSPB1 IFNAR1 IFNAR2 ITPR1 JUN KDR MAP2K1 MAP2K4 MAP3K1 MAPK1 MAPK14 MAPK3 MAPK8 MAPKAPK2
MTOR NCK2 PAK1 PDPK1 PLCG1 PROS1 PTPN11 RAC1 RAF1 RAN RANBP9 RASGRF1 RASGRP1 SOCS1 SOCS3 SOS1 STAT1 TIAM1 TNF TNS2 TULP1 VHL
